Organism: Homo sapiens
Source: Harmonizome dataset GeneRIF Biological Term Annotations
Set type: biological term
Association: gene-biological term associations from literature-supported statements describing functions of genes
Measurement: association by literature curation

Genes (12):
ACE ACE2 ADA CCL22 FASLG ICAM1 IFNG LAMP1 MMP9 SLC11A1 TLR2 TP53

Set: pleurisy
A pleural disease that is characterized by inflammation of the pleura, the lining of the pleural cavity surrounding the lungs. (Human Disease Ontology, DOID_10247)
